exonucleolytic trimming to generate mature 3'-end of 5.8S rRNA from tricistronic rRNA transcript (SSU-rRNA, 5.8S rRNA, LSU-rRNA)
Arabidopsis thaliana, Gene Ontology annotations

Exonucleolytic digestion of a pre-rRNA molecule to generate the mature 3'-end of a 5.8S rRNA molecule derived from an originally tricistronic pre-rRNA transcript that contained the Small Subunit (SSU) rRNA, the 5.8S rRNA, and the Large Subunit (LSU) rRNA in that order from 5' to 3' along the primary transcript.

Identifier: GO:0000467
Parent terms: is a rRNA 3'-end processing; part of maturation of 5.8S rRNA from tricistronic rRNA transcript (SSU-rRNA, 5.8S rRNA, LSU-rRNA)
Aspect: biological process
Evidence codes: IBA biological aspect of ancestor; IEA electronic annotation

Genes annotated directly (3):
- AT1G54440 (Polynucleotidyl transferase, ribonuclease H fold protein with HRDC domain-containing protein): involved in, IEA; IBA
- AT2G32415 (Polynucleotidyl transferase, ribonuclease H fold protein with HRDC domain-containing protein): involved in, IEA; IBA
- AT5G35910 (Polynucleotidyl transferase, ribonuclease H fold protein with HRDC domain-containing protein): involved in, IEA; IBA

Genes annotated directly: involved in, IBA (5):
AT3G15140, CER7, RRP4, AT1G60080, RRP45a
